Organism: Rattus norvegicus
Source: Gene Ontology annotations
Aspect: biological process
Evidence codes: ISO sequence orthology

Genes annotated directly (2):
- Mir125a (microRNA 125a): acts upstream of or within, ISO
- Mir146a (microRNA 146a): acts upstream of, ISO

Genes annotated directly: involved in, ISO (5):
Mir141, Mir221, Mir222, Mir31, Mirlet7g

Further genes annotated to more specific terms (6):
Sell, Klf4, Ccl21, Ccl25, Ccl28, Cxcl12

GO term: negative regulation of leukocyte adhesion to vascular endothelial cell
Any process that stops, prevents or reduces the frequency, rate or extent of leukocyte adhesion to vascular endothelial cell.
Identifier: GO:1904995
Synonyms: down regulation of leukocyte adhesion to vascular endothelial cell; down-regulation of leukocyte adhesion to vascular endothelial cell; downregulation of leukocyte adhesion to vascular endothelial cell
Parent terms: is a negative regulation of leukocyte cell-cell adhesion; is a regulation of leukocyte adhesion to vascular endothelial cell
Regulates: negatively regulates leukocyte adhesion to vascular endothelial cell
Child terms with annotated genes: negative regulation of leukocyte tethering or rolling (5); negative regulation of leukocyte adhesion to arterial endothelial cell (1)
